Organism: Homo sapiens
Source: Enrichr library Reactome 2022
Set type: genes taking part in a curated pathway
Resource: https://reactome.org/download-data

Genes (10):
INHBB CHGA INHBA TSHB INHA CGB3 LHB INHBC INHBE FSHB

Gene list: Glycoprotein Hormones R-HSA-209822
